RNA catabolic process
Xenopus laevis, Gene Ontology annotations

The chemical reactions and pathways resulting in the breakdown of RNA, ribonucleic acid, one of the two main type of nucleic acid, consisting of a long, unbranched macromolecule formed from ribonucleotides joined in 3',5'-phosphodiester linkage.

Identifier: GO:0006401
Synonyms: RNA breakdown; RNA catabolism; RNA degradation
Parent terms: is a RNA metabolic process; is a nucleic acid catabolic process
Child terms with annotated genes: mitochondrial RNA catabolic process (2); mRNA catabolic process (58); miRNA catabolic process (3); rRNA catabolic process (2); sno(s)RNA catabolic process (1); DNA replication, removal of RNA primer (3); RNA surveillance (14); CUT catabolic process (1); lncRNA catabolic process (2)
Aspect: biological process
Evidence codes: IEA electronic annotation; ISS sequence or structural similarity

Genes annotated directly (1):
- rnaseh2b.L (ribonuclease H2 subunit B L homeolog): acts upstream of or within, ISS

Genes annotated directly: acts upstream of or within, IEA (12):
- dis3l.L (DIS3 like exosome 3'-5' exoribonuclease L homeolog)
- dis3l2.S (DIS3 like 3'-5' exoribonuclease 2 S homeolog)
- exosc5.L (exosome component 5 L homeolog)
- exosc8.L (exosome component 8 L homeolog)
- exosc8.S (exosome component 8 S homeolog)
- mtrex.L (Mtr4 exosome RNA helicase L homeolog)
- mtrex.S (Mtr4 exosome RNA helicase S homeolog)
- rnaseh2a.L (ribonuclease H2 subunit A L homeolog)
- rnaseh2c.L (ribonuclease H2 subunit C L homeolog)
- rnaset2.L (ribonuclease T2 L homeolog)
- skic3.L (SKI3 subunit of superkiller complex L homeolog)
- tent4b.L (terminal nucleotidyltransferase 4B L homeolog)

Further genes annotated to more specific terms (75):
- ints13.S (integrator complex subunit 13 S homeolog)
- pym1.L (PYM homolog 1, exon junction complex associated factor L homeolog)
- pnrc2.S (proline rich nuclear receptor coactivator 2 S homeolog)
- bicc1.S (BicC family RNA binding protein 1 S homeolog)
- edc4.L (enhancer of mRNA decapping 4 L homeolog)
- bicc1.L (BicC family RNA binding protein 1 L homeolog)
- ints12.S (integrator complex subunit 12 S homeolog)
- nsun4.S (NOP2/Sun RNA methyltransferase 4 S homeolog)
- wdr82.S (WD repeat domain 82 S homeolog)
- upf1.L (UPF1 regulator of nonsense transcripts homolog L homeolog)
- ints6.L (integrator complex subunit 6 L homeolog)
- skic8.L (SKI8 subunit of superkiller complex L homeolog)
- pan3.S (poly(A) specific ribonuclease subunit PAN3 S homeolog)
- snd1.S (staphylococcal nuclease and tudor domain containing protein 1 S homeolog)
- upf3a.L (UPF3A, regulator of nonsense mediated mRNA decay L homeolog)
- xrn1.L (5'-3' exoribonuclease 1 L homeolog)
- mettl16.L (methyltransferase 16, RNA N6-adenosine L homeolog)
- parn.S (poly(A)-specific ribonuclease S homeolog)
- dcp2.S (decapping mRNA 2 S homeolog)
- pnrc2.L (proline rich nuclear receptor coactivator 2 L homeolog)
- ints9.S (integrator complex subunit 9 S homeolog)
- smg9.S (SMG9 nonsense mediated mRNA decay factor S homeolog)
- ago4.L (argonaute 4, RISC catalytic component L homeolog)
- ints8.S (integrator complex subunit 8 S homeolog)
- fen1.L (flap structure-specific endonuclease 1 L homeolog)
- smg8.L (SMG8 nonsense mediated mRNA decay factor L homeolog)
- wdr82.L (WD repeat domain 82 L homeolog)
- ints4.L (integrator complex subunit 4 L homeolog)
- gtpbp1.S (GTP binding protein 1 S homeolog)
- lsm4.L (LSM4 homolog, U6 small nuclear RNA and mRNA degradation associated L homeolog)
- zfp36l2.L (ZFP36 ring finger protein-like 2 L homeolog)
- ncbp2.L (nuclear cap binding protein subunit 2 L homeolog)
- smg8.S (SMG8 nonsense mediated mRNA decay factor S homeolog)
- dcp1b.L (decapping mRNA 1B L homeolog)
- ints6.S (integrator complex subunit 6 S homeolog)
- nudt16.L (nudix hydrolase 16 L homeolog)
- edc4.S (enhancer of mRNA decapping 4 S homeolog)
- patl1.L (protein associated with topoisomerase II homolog 1 L homeolog)
- pelo.L (pelota homolog L homeolog)
- lsm4.S (LSM4 homolog, U6 small nuclear RNA and mRNA degradation associated S homeolog)
- parn.L (poly(A)-specific ribonuclease L homeolog)
- upf2.L (UPF2, regulator of nonsense mediated mRNA decay L homeolog)
- zfp36l2.S (ZFP36 ring finger protein-like 2 S homeolog)
- snd1.L (staphylococcal nuclease and tudor domain containing protein 1 L homeolog)
- upf2.S (UPF2, regulator of nonsense mediated mRNA decay S homeolog)
- pan3.L (poly(A) specific ribonuclease subunit PAN3 L homeolog)
- edc3.S (enhancer of mRNA decapping 3 S homeolog)
- fen1.S (flap structure-specific endonuclease 1 S homeolog)
- lin28b.S (lin-28 homolog B S homeolog)
- rnf10.S (ring finger protein 10 S homeolog)
- smg1.S (SMG1 phosphatidylinositol 3-kinase-related kinase S homeolog)
- pnpt1.S (polyribonucleotide nucleotidyltransferase 1 S homeolog)
- smg6.L (SMG6 nonsense mediated mRNA decay factor L homeolog)
- lsm1.L (LSM1 homolog, mRNA degradation associated L homeolog)
- dcp1b.S (decapping mRNA 1B S homeolog)
- upf3b.L (UPF3B, regulator of nonsense mediated mRNA decay L homeolog)
- dcp1a.S (decapping mRNA 1A S homeolog)
- dna2.S (DNA replication helicase/nuclease 2 S homeolog)
- lsm1.S (LSM1 homolog, mRNA degradation associated S homeolog)
- cnot9.L (CCR4-NOT transcription complex subunit 9L homeolog)
- dis3.L (DIS3 homolog, exosome endoribonuclease and 3'-5' exoribonuclease L homeolog)
- dcp1a.L (decapping mRNA 1A L homeolog)
- upf1.S (UPF1 regulator of nonsense transcripts homolog S homeolog)
- upf3b.S (UPF3B, regulator of nonsense mediated mRNA decay S homeolog)
- rc3h1.L (ring finger and CCCH-type domains 1 L homeolog)
- ints6l.L (integrator complex subunit 6 like L homeolog)
- dcps.L (decapping enzyme, scavenger L homeolog)
- patl2.L (protein associated with topoisomerase II homolog 2 L homeolog)
- ints12.L (integrator complex subunit 12 L homeolog)
- lsm7.S (LSM7 homolog, U6 small nuclear RNA and mRNA degradation associated S homeolog)
- xrn1.S (5'-3' exoribonuclease 1 S homeolog)
- edc3.L (enhancer of mRNA decapping 3 L homeolog)
- dcp2.L (decapping mRNA 2 L homeolog)
- dxo.L (decapping exoribonuclease L homeolog)
- dis3l2.L (DIS3 like 3'-5' exoribonuclease 2 L homeolog)
